Organism: Homo sapiens
Source: MSigDB 2026.2.Hs, GO biological process

Members (7):
- CRLF1 (cytokine receptor like factor 1)
- NR3C1 (nuclear receptor subfamily 3 group C member 1)
- VPS54 (VPS54 subunit of GARP complex)
- ZPR1 (ZPR1 zinc finger)
- FAS (Fas cell surface death receptor)
- ATF2 (activating transcription factor 2)
- KCNB1 (potassium voltage-gated channel subfamily B member 1)

Gene list: GOBP_MOTOR_NEURON_APOPTOTIC_PROCESS
motor neuron apoptotic process
Exact source: GO:0097049
